Gene set: Chiari malformation type 3
Species: Homo sapiens
Database: Enrichr library Rare Diseases GeneRIF ARCHS4 Predictions
Set type: genes associated with a disease
Resource: https://www.ncbi.nlm.nih.gov/gene/about-generif

Genes (200):
AASS, ABHD12B, AC226119.4, ACCSL, ACKR4, ACTL8, ADAMTS2, ADAMTS7, ADGRA2, ADM, ANTXR1, ARMC9, BCL2L10, BOD1, BTG4, C11orf40, C13orf42, CACHD1, CALD1, CALU, CD248, CDK7, CECR2, CFAP58, CKAP4,
CLDN6, CLIC4, CLMP, CNTNAP2, COL1A1, COL1A2, COL26A1, COL6A1, COL6A2, COL6A3, CSRP2, CTSK, CYP2S1, DBN1, DDR2, DLGAP5, DNMT3B, DPPA3, DPPA5, EBLN1, EFEMP2, ENAH, FAM180A, FAM220A, FAT4,
FBLN2, FBLN5, FBN3, FBXL7, FERMT2, FGD1, FGF2, FGFR1, FKBP10, FRMD6, FSTL1, FZD2, FZD7, GDF9, GEMIN5, GFPT2, GLI2, GPC4, GPR176, GPX8, GREM1, GULP1, H1-1, HELT, HES3,
HMGB3, HNRNPA1, HYCC1, IGF2BP3, IGFBP6, ITGB5, JARID2, KIF26A, KIRREL1, KPNA7, LAMC1, LAYN, LIMA1, LIN28A, LOC102724560, LOX, LOXL1, LOXL2, LRRK1, LRRN1, MEDAG, MFAP2, MFGE8, MID1, MMP2,
MRC2, MRGPRF, MXRA8, MYH10, NASP, NECTIN3, NEUROD6, NFATC4, NFIB, NLRP11, NLRP13, NLRP4, NLRP9, NT5DC2, NXN, OOEP, OOSP2, PAIP1, PAMR1, PARVA, PCDH18, PCOLCE, PDGFRB, PDPN, PHC1,
PHC1P1, PODXL, PRDM14, PROSER1, PRRX1, PRRX2, PTK7, PTPRG, PTTG1, PXDN, RAI14, RBPMS, RBPMS2, RCN1, RCN3, RCOR2, REC114, RECK, RP1-253B10.1, RP3-454G6.2, RRAS2, SALL2, SCARF2, SEMA6A, SEPHS1,
SEPTIN10, SEPTIN11, SERPINE2, SERPINH1, SFRP1, SH2D4A, SH3PXD2B, SLC7A3, SNAI2, SOHLH2, SOX5, SPARC, SPDL1, TCF7L1, TEAD2, TECTA, TENM3, TENT5B, TFPI2, THY1, TIMP2, TLE1, TMEM119, TMEM47, TMEM98,
TNC, TNFRSF11B, TPBG, TPRXL, TRIM71, TRIM77, TUBB7P, TUBB8, TUBB8B, TUBB8P7, TWIST2, VANGL2, VASN, VEGFC, VRTN, WEE2, WNT5A, WNT5B, WWC2, ZFP42, ZIC3, ZNF423, ZNF532, ZNF840P, ZSCAN10
